Organism: Homo sapiens
Source: Harmonizome dataset TargetScan Predicted Nonconserved microRNA Targets
Set type: microRNA
Association: target gene-microRNA associations predicted using nonconserved miRNA seed sequences
Measurement: association by computational motif search

Genes (457):
EGF, MAGEB1, PLCL2, MYCT1, C1orf122, PSMF1, S1PR5, FN1, NR6A1, IL5, PCGF6, TPPP2, TMEM143, DCK, THOC5, WWTR1, C5orf46, SCRN3, NETO1, ZNF202, ERCC2, FAM149B1, GSDMB, LCP1, DOCK8-AS1,
EPB41L4A, SYT6, TUBB6, HELZ, DNALI1, IFIT2, ASB16-AS1, ZNF19, EMC10, STIL, LOC100130357, ALOXE3, CUEDC1, KIRREL2, DAPK3, MCEMP1, ELOC, UBE2Q2, AP5M1, ENDOD1, ZNF521, SAE1, NEBL, YIPF3, PSMD13,
HPCA, LDAF1, RHOJ, TXNL4B, SLC25A4, GPN1, NETO2, ZRANB2, PTAFR, ISM1, GINS2, ZNF195, PRRC2C, BEND6, MKRN2, RPL28, PML, C6orf136, SPATA31D3, ZNF652, PHYH, ARHGEF15, SCNN1B, ORAI3, CCDC80,
SPATA31D4, HEPHL1, ICOS, CDHR1, SIRT5, ZBTB37, LDOC1, ANK2, BARHL2, TRMT2A, MC2R, CLEC7A, TTN, SNX15, FBN2, ZBTB41, BMP1, CRIPT, ZNF629, SLC7A1, CDADC1, RTL8C, ARL8A, KRT31, VSTM4,
CDH20, HCFC1, PLPPR1, SSC5D, EXOC3L4, TANC1, ATG7, TP73, SYNJ2, SLITRK2, PLD1, PLET1, LGI4, STRA6, PIANP, NEK9, CDK1, CXorf49B, ZNF497, INMT, AMER1, IGDCC3, CXorf49, FKBP4, STX1B,
CACNG8, PAFAH1B2, SMPD4, TRAF2, IFNG, MRGPRF, FOXP3, FCRL4, PRODH, HADHA, TSSK6, MYCBP, LMO4, LACC1, FCHO2, CXCR5, ABCC6, TRPS1, HMGXB3, HEATR6, ALDH4A1, PAX3, MUS81, NSUN4, CHST15,
WDR31, MOB3C, DENND5B, PLCE1, QTRT2, ABCC9, ZMYM6, BTBD1, CXCL9, NLRP1, PTGER3, HUNK, HTRA4, PLXNA4, PAK6, IQCJ, ITPRIP, LCLAT1, PTMS, OXCT1, CCDC141, SS18, LVRN, TNIP1, TTR,
NAGPA, HECTD2, DENND11, ZNF480, SMCO1, GADD45A, RND3, EIF4EBP1, SLC6A20, KIF26A, MMP8, LINC02908, FOXJ2, ROR2, KAZN, FSCB, NR1D2, PTTG1IP, KIF3C, PPL, PLEKHS1, SERINC3, PLA2G15, TRABD, MCTP2,
G3BP1, USP46, KIAA1143, C6orf89, IL18R1, FUS, PPM1F, RIN3, PLCB3, GSG1, HSD17B14, KATNAL2, ZIC4, CRTC1, GGPS1, IVD, ODF2L, ZNF318, KDM5C, PRAME, ZNF644, ORMDL3, F13A1, C1orf159, CREG2,
SP100, LSM14B, TSEN15, CARD17P, CACNG4, PPDPFL, CRHR2, FAM174C, KCNK1, RBM48, WLS, LRPAP1, MCM6, CHGB, CNNM3, MYBL1, RUNX2, PDE3B, ENDOU, SOX21, SH3PXD2B, TECRL, ICA1, FAM91A1, SLC2A6,
GJB7, SETBP1, IL1RAP, PTPRB, KPNA5, ADAT1, LAIR1, CUX1, APLF, PLXND1, ANKRD23, OGDHL, IDE, CCDC184, XAF1, POLE3, SLC60A1, PHETA2, PDE6B, UBL4B, C16orf46, EP400, ZWILCH, PLPPR5, PHKB,
STAG1, TNFAIP2, ADAMTSL2, PTPN14, ELOVL7, CA10, SPRR2G, CD3D, CAMKK1, SYT2, OPTN, GAL3ST4, MASP1, SUDS3, ODC1, LINC02897, TNFSF10, ZNF660, DDHD1, KIF4B, RGS5, ANK1, CAMKK2, YIPF5, DIDO1,
PNPO, MSANTD4, PBLD, HECW2, SRSF8, SRSF2, DCBLD2, KIN, ABCA9, ZSCAN23, HPGDS, RTL8B, SLC39A1, DDTL, MAJIN, SEC13, RGS20, SLC14A1, TRIM7, TRIM4, CLEC5A, TMEM35A, SMIM8, ODR4, CUL1,
PDCD1, ATP2A3, LY6K, TMEM212, ULBP1, VPS4A, PRKAR2B, UNC80, COMMD9, DZIP1, FMOD, VWA8, SOSTDC1, SOX9, BTN3A3, TMEM201, EIF2A, KIF4A, UHMK1, CHRND, ZNF507, ELOF1, LRATD2, SDHC, GALNT16,
FAM78B, HTATIP2, TMCO1, SIN3B, FHDC1, HSF5, TLK2, SLC23A2, RBM4, TIMM10B, ORC4, RGS19, LRRC59, SNAP29, GRK5, BBS12, AWAT2, SPOP, FBLN7, UNG, EGR4, ART5, STX16, ASCL1, MYOZ3,
SLC19A2, KRTCAP3, RLF, PFKM, GK, FUNDC2, CHST6, NPY, PPIL1, SLC39A8, MAGT1, CCN1, ENO4, ASB13, DNAJB12, ANKS6, DKK2, PDE8B, FGFBP3, GDPD1, SLC35A5, TRAF1, SRRM4, CEACAM7, CHRAC1,
MTHFD2, BICD2, FBXO44, POLR2J3, MAP7D3, RAB15, SNX22, TIGD3, GDAP2, SVEP1, SEC14L1, SLCO2B1, OTULINL, CPT1A, TCTN3, CERS6, LMF1, KCNT1, ZNF75A, COLGALT1, ADORA3, SLC35A4, ZCCHC10, IKBKG, ERGIC1,
PTPN12, HLA-DQB2, TGFA, PPP1R12B, CDV3, CUL4B, BTN3A2, ZNF746, XPNPEP2, ATP6V1D, TGM4, ABHD6, INF2, GALC, MPND, SHPK, FOXF1, ZNF319, CIT, DPH3, IL2RA, RNASEH2C, KHSRP, P2RY8, GRIA2,
IFIT5, CDC42, MAP3K3, RALGPS2, KLHDC7A, LHFPL2, ABI3

Set: hsa-miR-647
microRNA 647. microRNAs (miRNAs) are short (20-24 nt) non-coding RNAs that are involved in post-transcriptional regulation of gene expression in multicellular organisms by affecting both the stability and translation of mRNAs. miRNAs are transcribed by RNA polymerase II as part of capped and polyadenylated primary transcripts (pri-miRNAs) that can be either protein-coding or non-coding. The primary transcript is cleaved by the Drosha ribonuclease III enzyme to produce an approximately 70-nt stem-loop precursor miRNA (pre-miRNA), which is further cleaved by the cytoplasmic Dicer ribonuclease to generate the mature miRNA and antisense miRNA star (miRNA*) products. The mature miRNA is incorporated into a RNA-induced silencing complex (RISC), which recognizes target mRNAs through imperfect base pairing with the miRNA and most commonly results in translational inhibition or destabilization of the target mRNA. The RefSeq represents the predicted microRNA stem-loop. [provided by RefSeq, Sep 2009] (NCBI Entrez Gene Database, 693232)
Link: http://www.targetscan.org/cgi-bin/targetscan/vert_70/targetscan.cgi?mirg=hsa-miR-647
